Gene set: GLI3 mouse
Species: Mus musculus
Database: Enrichr library TRRUST Transcription Factors 2019
Set type: curated targets of a transcription factor
Resource: https://www.grnpedia.org/trrust/

Genes (9):
Pitrm1 Nkx6-1 Myf5 Fgf8 Gli1 Has2 Shh Pvr Gli2
